FAM222A (Homo sapiens): relations recorded in curated interaction databases

FAM222A interacts with CCDC8 (BioGRID) [PMID 31343991]; CFTR (IntAct) [PMID 35156780]; CUL9 (BioGRID) [PMID 31343991]; FBXW8 (BioGRID) [PMID 31343991]; MAB21L1 (IntAct/BioGRID) [PMID 28514442, 33961781]; MEIS1 (IntAct/BioGRID) [PMID 28514442, 33961781]; MEIS2 (IntAct/BioGRID) [PMID 28514442, 33961781]; NLK (IntAct/BioGRID) [PMID 23602568, 28514442, 33961781]; OBSL1 (BioGRID) [PMID 31343991]; PBX1 (IntAct/BioGRID) [PMID 28514442, 33961781]; PBX2 (IntAct/BioGRID) [PMID 28514442, 33961781]; PBX3 (IntAct/BioGRID) [PMID 28514442, 33961781].